Transcription factor: IRF8 (interferon regulatory factor 8)
Species: Homo sapiens
Database: ChEA3 tissue library, skin
Content: genes co-expressed with the factor in samples of this tissue

Co-expressed genes (300):
CSF2RB, CD53, HLA-DPB1, LY75, TIFAB, FLT3, NAPSB, MS4A6A, CD48, HLA-DMB, MARCHF1, IL10RA, HLA-DPA1, CLEC10A, CD2, JAML, WDFY4, PIK3CG, PARVG, MGAT4A, LCP1, HLA-DRA, IKZF1, TFEC, CD74,
RASSF2, FGL2, NCKAP1L, MPEG1, BTK, SNX20, ARHGAP30, GVINP1, SASH3, FGD2, PTPRC, SLCO2B1, ADA2, ITGB2, RNASE6, DOCK2, PTPRCAP, CCR5, CPVL, CLEC7A, DOCK8, CYBB, ADAM28, GIMAP5, CTSS,
TAGAP, CIITA, GIMAP6, CCR2, FPR3, FGD3, ARHGAP45, FCGR2B, ADAMDEC1, CD84, ARHGAP25, PIK3AP1, CXCR3, PIK3R5, CYTH4, TBC1D10C, HCK, LAPTM5, PRKCB, SELENOP, ITGAM, LTB, APOL6, CD4, MS4A4A,
C11orf21, CXCL9, BIN2, CD1B, P2RY14, BCL2, RTN1, HLA-DQA1, PLEK, HLA-DRB1, HLA-DOA, SPOCK2, SLC40A1, CORO1A, TRAJ18, GIMAP4, CD1C, ITGAX, TOMM20P2, ARHGEF6, RASSF5, XCR1, CD8A, MS4A1, HLA-DRB3,
CD3D, P2RY10, MNDA, MRC1, NLRC3, RASGRP1, GGTA1P, CCL19, TRAJ28, CD200R1, BIRC3, ARAP2, SLAMF1, TRAF3IP3, CD52, SIT1, TRAJ21, SEMA4D, TRAJ29, TRAJ13, JAK2, CD3E, CYTIP, TRBJ1-5, E2F3P1,
FGR, TRAJ9, CXCR4, GZMK, SIGLEC1, CLEC2D, TLR1, ZNF831, TRAJ19, ARHGAP9, AKNA, CD69, CCR6, TRAC, TRAV13-2, C1orf162, CSF1R, PLCB2, F13A1, CELF2, IL2RG, MS4A7, FUT7, HLA-DQB1, CDC42SE2,
CD86, GZMM, ATP8B4, TRAJ1, AOAH, N4BP2L1, TLR8, P2RY13, IL18RAP, PNRC1, CNOT6L, VPS13C, ABCD2, TRAJ12, FCER1A, RESF1, RP11-686D22.10, ENTPD1, MAP3K1, HLA-DQA2, SMARCA2, ZNRF2, TRAJ31, ALOX5, CCL13,
WIPF1, GIMAP8, IL16, TRBJ1-4, ARHGAP4, AIF1, CD1E, STAB1, FYB1, PTGDR, CD163, SPI1, NLRC5, GPR34, TRAJ44, TRBJ1-6, S1PR4, KLRC4-KLRK1, CARD8, CLEC9A, BCL11B, MYO1F, RP11-1094M14.8, TRBC1, TRAT1,
ADCY7, SUCNR1, CD8B, TRAJ17, TRAJ14, NCF4, ANKRD44, TRAJ16, MAP3K2, IRAG2, ATAD2B, TRBV5-6, ITGA9, CARINH, PTPRO, ITPR1, PTPN22, GPR174, EMB, PARP8, TRAJ4, CCDC88C, LILRB5, ELK4, ARHGDIB,
AFF1, CXorf65, XRN1, HCLS1, TMEM65, TRAJ20, PTPRE, GBP2, LDLRAD4, LGALS2, TRBV29-1, TRBJ1-3, RGS18, ATF7IP, GZMA, LY86, RABGAP1L, PRKCH, CLEC5A, TRAJ37, EVI2B, ELMO1, CD226, AC013264.1, GPR155,
EPS15, RCSD1, SESN3, RPL32P1, ITGAL, TRAJ8, HOOK3, TIAM1, HIPK1, SAMHD1, FLI1, TRAJ10, COL6A5, TRAJ45, HLA-E, TRAJ25, CMKLR1, MAF, C1QB, HLA-F, CD244, GIMAP7, GPRIN3, TRAJ5, LNPEP,
TNFRSF1B, MAFB, ITM2B, PTPN6, TRAJ3, P2RY8, RNF213, PTGER4, SELPLG, FMNL1, ARID1B, PZP2P, TRAJ22, TRAJ34, ARL5A, CYRIA, TRAJ38, CCR1, SH3BP2, TRAV38-2DV8, HIPK3, TRAJ2, ANTXRLP1, MDFIC, TRAV2
